GO term: thiamine diphosphate biosynthetic process
Species: Saccharomyces cerevisiae S288C
Database: Gene Ontology annotations
Description: The chemical reactions and pathways resulting in the formation of thiamine diphosphate, a derivative of thiamine (vitamin B1) which acts as a coenzyme in a range of processes including the Krebs cycle.
Identifier: GO:0009229
Synonyms: thiamin diphosphate biosynthetic process; thiamin pyrophosphate biosynthesis; thiamin pyrophosphate biosynthetic process; thiamine diphosphate anabolism; thiamine diphosphate biosynthesis; thiamine diphosphate formation
Parent terms: is a thiamine diphosphate metabolic process; is a thiamine-containing compound biosynthetic process; is a organophosphate biosynthetic process
Aspect: biological process
Evidence codes: IBA biological aspect of ancestor; IEA electronic annotation; IMP mutant phenotype

Genes annotated directly (1):
- THI80 (thiamine diphosphokinase): involved in, IMP PMID:8394343; IEA; IBA

Genes annotated directly: involved in, IEA (7):
THI11 THI20 THI5 THI21 THI13 THI12 THI6
